WSU-DLCL2
Homo sapiens, Harmonizome dataset COSMIC Cell Line Gene Mutation Profiles

cell line derived from haematopoietic_and_lymphoid_tissue (Cancer Cell Line Encyclopedia)

Set type: cell line
Association: gene-cell line associations by mutation of gene in cell line
Measurement: gene mutation by data aggregation

Genes (358):
ITPKB, PDXDC2P-NPIPB14P, SOS1, INPP4A, SNRPB, CERS1, ICE1, DHDH, SCN11A, TFCP2, ZNF35, ARHGAP45, PIGZ, GALC, PLAGL1, MED1, PAOX, TBC1D10A, EPB41L1, TAP2, RALGAPA2, NUP188, KIF19, PLK1, RIPOR3,
MAN1A1, CYLC1, GPD1, WDHD1, ARFGEF3, FBN2, ZBTB11, FBXO11, HTATIP2, FIP1L1, SYT15, EPB41L4A, KLF11, SHC4, MTERF3, DENND6A, NOLC1, MUC21, TMEM239, SCFD1, METTL2B, MUC16, SEZ6, MAST1, NAV3,
FBLN5, LY86, SOX6, QRSL1, POLR2A, SMAP1, ZNF814, FAM47C, BBX, OR2H1, MTHFD1, WNK1, WEE1, NHSL1, SNAPC3, SACK1H, RNF166, ORM2, DLGAP2, SERTAD2, PARG, DCHS1, MXRA5, PKDREJ, TPBG,
P4HA2, OXCT2, TMCC3, CD72, SLX4, SCARA5, ADGRB3, NLRP14, ASB3, ASB10, CD300A, RASA3, ZNF451, DNAJC16, UGDH, TNIP3, TJP2, SOX13, KIAA1671, KIF22, KMT2C, UBR4, AHNAK, ANTXR2, TP53,
NSUN5, BAMBI, LSP1, SPTLC3, FASTK, ZNF776, CDK12, PROM1, DNAH11, ATP8A2, TOR2A, SHCBP1, ATP2B4, OR4A13P, KRTAP10-10, COL16A1, CAMTA1, CD8B, TNRC6A, PCDH9, LRP1B, HMGXB4, ZNF487, ANKRD22, ACTR8,
AUTS2, MRGPRX2, PXDNL, LRPAP1, FSBP, CFH, CLRN3, ADAMTSL1, RAD17, TAC4, TOP2A, PNN, TLE2, ANKRD53, NAA11, PCDHB14, CAMK1G, TRPM1, PLEKHG3, AP3B1, SLCO6A1, LINGO4, HLA-DOB, ROR1, MUC17,
CDH12, CHD1, TRIM72, FLT3, RNF213, PCYT2, CLCNKB, CR2, BSN, RACGAP1, SCN5A, SART3, FAM151A, DOCK1, SV2C, ERBB4, ZCCHC14, DUOX2, URB1, PCID2, FGFR1OP2, PLCE1, OR2AE1, PCNT, FBXO40,
OR9K2, SIPA1, CREBBP, AKNA, PCDHB10, BDP1, ANKRD52, BACE1, H1-4, ANK2, FARSB, STYXL1, RPL26L1, FAT3, USH2A, NRG4, LRIT3, GALNT13, SEL1L3, SHMT2, SORBS3, UTRN, MUC12, EPS8L2, ZFP3,
ZSCAN21, ADGRD1, COL6A3, IZUMO1, CEACAM5, NXPE1, CLIP2, GTSE1, SUDS3, GOLGA6A, ACOT11, PTPRN2, PPP1R3A, ALDH8A1, HS6ST3, LIPC, GRID2IP, NAV2, IRS1, MUC4, CD5, FAM86B2, LRP5, DDX56, KRT2,
ITGB2, BCO1, PRAM1, ZNFX1, DCAF12, MYH6, PCDH10, TAL1, NAGK, INSRR, IQGAP3, LIN28B, TMCO6, XDH, NF1, DDX27, RCAN1, DTD1, CIMAP1A, GINS4, SLC27A2, ST14, GARIN4, SYT8, FRA10AC1,
CACNB1, SLC35A2, DBX1, TCTN3, PLG, MTMR11, FARSA, DSC1, SULT1A2, EZH2, POU3F3, SLC6A17, ADAM28, LPAR2, PTGS1, PFKM, VCP, BFAR, CBX2, LYSMD3, PCDHB18P, CD248, MIA2, SPATA9, EGFLAM,
BLTP1, RBM19, ARHGAP20, PTPN13, TRIM22, FAT1, SYNE2, ME2, GOLGA8N, CYP11B1, STAU2, B3GNT4, RHOG, HDAC9, USP43, KIF15, GPBP1, KRT5, ZNF250, ABCC8, BCL2, ATP12A, OR2A2, FXR2, ZNF79,
MNAT1, MLLT10, CEP95, HAVCR2, ANKRD50, PLA2R1, HNRNPU, IFT81, ANXA11, KLHL22, PHKG1, CPA4, ABL2, SPTBN4, ATP11A, TSC22D2, NBAS, BAZ1B, UGT2B7, GOLGA8J, ITIH4, PSD3, GOLGA6L2, FLG, COL4A2,
PRB1, TBC1D23, GNA13, PRKAR1A, ZBTB26, HLA-B, DDX3X, IFT88, TNFRSF14, PRB2, INO80, DDIT4L, FMO6P, FCHO1, SLC35B4, SLC16A14, IL15, INTS1, AKAP12, ADD3, TNC, MGAT4C, OBI1, AGO2, CPNE1,
CHST12, ATP7A, PLEKHM1, DST, ZSCAN32, RBMXL2, HSPA12A, RLF
